Organism: Drosophila melanogaster
Source: FlyEnrichr library GO Biological Process GeneRIF Predicted zscore
Set type: genes predicted for the term from their co-expression with genes already linked to it

Genes (61):
- ACC (Acetyl-CoA carboxylase)
- Acsl (Acyl-CoA synthetase long-chain)
- Actn (alpha actinin)
- Als2 (Amyotrophic lateral sclerosis 2)
- Amph (Amphiphysin)
- anchor (anchor)
- CLIP-190 (Cytoplasmic linker protein 190)
- speck (speck)
- Dif (Dorsal-related immunity factor)
- Dys (Dystrophin)
- eas (easily shocked)
- egl (egalitarian)
- Eno (Enolase)
- Esyt2 (Extended synaptotagmin-like protein 2)
- Fhos (Formin homology 2 domain containing)
- foxo (forkhead box, sub-group O)
- Gpdh1 (Glycerol-3-phosphate dehydrogenase 1)
- HDAC6 (Histone deacetylase 6)
- Hnf4 (Hepatocyte nuclear factor 4)
- if (inflated)
- Itpr (Inositol 1,4,5,-trisphosphate receptor)
- jar (jaguar)
- Lk6 (Lk6 kinase)
- Lpin (Lipin)
- LpR1 (Lipophorin receptor 1)
- mAcon1 (Mitochondrial aconitase 1)
- Marf (Mitochondrial assembly regulatory factor)
- Mbs (Myosin binding subunit)
- Mical (Molecule interacting with CasL)
- Mlp84B (Muscle LIM protein at 84B)
- mxt (mextli)
- Nep4 (Neprilysin 4)
- Nlg1 (Neuroligin 1)
- PAPLA1 (Phosphatidic Acid Phospholipase A1)
- par-1 (par-1)
- PGRP-LC (Peptidoglycan recognition protein LC)
- Pkn (Protein kinase N)
- poe (purity of essence)
- Rbcn-3A (Rabconnectin-3A)
- rhea (rhea)
- RhoGEF2 (Rho guanine nucleotide exchange factor 2)
- Rim2 (Replication in mitochondria 2)
- sals (sarcomere length short)
- scrib (scribble)
- Sec16 (Secretory 16)
- Sesn (Sestrin)
- shot (short stop)
- sls (sallimus)
- Strn-Mlck (Stretchin-Mlck)
- sws (swiss cheese)
- Tango1 (Transport and Golgi organization 1)
- Tg (Transglutaminase)
- Treh (Trehalase)
- tud (tudor)
- Vha55 (Vacuolar H[+]-ATPase 55kD subunit)
- wat (waterproof)
- wdp (windpipe)
- Wdr62 (WD repeat domain 62)
- wkd (whacked)
- Zasp52 (Z band alternatively spliced PDZ-motif protein 52)
- Zasp66 (Z band alternatively spliced PDZ-motif protein 66)

Set: potassium ion transport (GO:0006813)
